SPDEF (SAM pointed domain containing ETS transcription factor)
Homo sapiens, ChEA3, Enrichr query co-occurrence library

Content: the 300 genes that most often appear with the factor in gene lists submitted for enrichment analysis

Co-occurring genes (297):
FOXA1 AGR2 BHLHE40 MLPH HOOK2 NCOA3 MUC1 RAP1GAP FOS PTP4A3 ERBB3 TFF3 GDF15 ELF3 TMPRSS2 AURKB EGR1 CCND1 GATA3 BCAS1 PRR15L TSPAN1 ESR1 XBP1P1 MYC
CREB3L4 DUSP4 LRIG1 ELAPOR1 CDKN1A GATD3 DDIT4 IER3 KRT19 SLC44A4 TSC22D3 TFF1 BAMBI CSTB KRT8 CXCR4 FXYD3 JUN KLF4 CA12 CREB3L1 PPARG GRB7 SELENBP1 EDN1
KRT18 MYB PRSS8 SMAD3 VSIG2 REXO2 EHF INSIG1 CLDN3 SOX2 HOOK1 PXDN HMGCS2 FBP1 CEBPD CDC20 SOAT2 CHEK2 KRT7 PTPRF HOMER2 GREB1 FHL2 FOSL1 NPDC1
TINAGL1 ST6GALNAC2 TFAP2A ATP1B1 RAB31 GATA2 VAV3 HMOX1 SOX4 TRIB3 CEBPA FANCA ZMIZ1 CYB561 DDR1 TXNIP SOCS2 NRIP1 ZFP36 KCNK1 CDH15 S100P KIF20A DLEC1 MYBL2
SERPINB8 SOX9 CELSR1 TMC5 SGK1 ATP2A3 TRIB1 NDRG1 H2BC21 MTHFD2 PLK1 E2F2 RGS2 SYTL2 WFDC2 CXCL10 LCN2 MLF2 ETS1 GRHL2 HID1 MVP STAT1 CAMK2N1 SCNN1A
FZR1 S100A4 HSPB1 LRRC26 PRKCD TSPAN8 GRN BMP4 CCNA2 MYO5C ALDH1A3 RASEF AGR3 PLS1 TGFB3 CLDN4 CXCL2 GADD45G HSPA1A IGFBP5 VIPR1 SGK3 MB UBE2C DUSP12
CYP1B1 PMEPA1 TBX2 TSPAN13 CAPN9 TMEM45B MAP7 DDR2 TGM2 PRSS23 BACE2 RBM47 ABCC3 GLRX ID1 MELTF MUC5B ID2 PLPPR3 TBX3 TTC39A TIAM1 CSRP1 HMGA2 TOB1
SRC STC2 BIRC5 TM4SF1 RAB25 FASN NUCB2 FCGBP ETV1 SLC45A3 NEURL1 AHNAK STARD10 BCL2 FKBP4 LGALS3 CD44 GPER1 RHOB APP EPCAM ZG16B THBS1 ISG20 GPRC5A
NUSAP1 COL1A1 INHBB TOP2A S100A11P1 TJP3 CHAC1 TGFBR2 IGFBP3 CAPN13 CLDN7 LAMC2 CEACAM6 FOXC1 SEMA3B CDK1 DUSP6 PITX1 SATB1 BCL3 GADD45A ATP2C2 EPRS1 KCNN4 GADD45B
EFNA1 SLC7A5 PTPRN2 SLC27A2 SLC38A1 SLC1A4 CPA4 KLF5 LOXL1 RAB27B PMAIP1 TIMP2 PCDHB16 DSP TRIM2 APOE ERBB2 H2BC12 CTDSP2 ELOVL6 NEDD4L CD9 NUPR1 CCNB2 CTSD
CAT KIF14 MYL9 CORO2A TMC4 SIDT1 TFAP2C KCNMA1 EPAS1 SLC2A10 PRNP ADGRG1 ICAM1 PRKCH ST3GAL1 LFNG CENPE CANT1 EGR3 GHR BCL6 NHERF1 ATF3 PHLDA1 HIF1A
DEGS2 MAPK13 GLI2 AZGP1 POLR1G CITED2 ITGB4 JUNB TOX3 RAI14 KDM5B NFIB MELK TMEM97 HTRA1 TMPRSS4 TPM1 RRM2 CYP21A2 CXXC1 MEST CD24
